Organism: Homo sapiens
Source: miEAA, NPInter precursor

microRNAs (3):
- hsa-mir-196a-2
- hsa-mir-222
- hsa-mir-320a

microRNA set: RNF10
